Gene set: PMC4580625-pone.0138726.s006.xlsx-Immune Molecular modules-IRF8 Mod IRF8
Species: Homo sapiens
Database: Enrichr library Rummagene transcription factors
Study: PMC4580625
Set type: gene sets mined from supplementary tables of open-access papers
Resource: https://rummagene.com/

Genes (98):
ABCB4, ADAM28, AFF3, AMFR, APPL1, ARHGAP17, ATP10D, BANK1, BCL11A, BEND4, BLK, BLNK, CACFD1, CCDC106, CCDC50, CD19, CD22, CD40, CD74, CIITA, CLCN6, CLIC4, COBLL1, CYB561A3, DENND5B,
DERL3, DEXI, DMXL1, DNAJC10, DNMBP, DRAM2, EBF1, EPB41L2, FADS3, FARP2, FCER2, FCRL1, FCRL2, FGD2, FOXP4, GANC, GGA2, GNA12, GUCD1, HDAC9, HLA-DMA, HLA-DMB, HLA-DOA, HYCC1, IRF8,
ITPR1, JADE3, KHDRBS2, KLHL14, KMO, LAMC1, MEF2C, METTL25B, MOB3B, MS4A1, MTCL2, MTSS1, MYO1E, NEK8, NIBAN3, NIPAL2, NIPAL4, OPN3, OSBPL10, PAOX, PAWR, PLPP5, PRICKLE1, PRKCE, PTK2,
PTPRO, RALGPS2, RFX5, RHBDD1, SESTD1, SIPA1L3, SNX22, SNX29, SNX29P2, SNX8, STAP1, SWAP70, TBC1D9, TCF4, TRAK1, TRIO, TSPAN3, TSPAN33, USP6NL, VAV2, WDR11, ZNF318, ZNF532
